Organism: Homo sapiens
Source: Harmonizome dataset HPO Gene-Disease Associations
Set type: phenotype
Association: gene-phenotype associations by mapping disease genes to disease phenotypes
Measurement: association by data aggregation

Genes (31):
- DNM2 (dynamin 2)
- KIF1B (kinesin family member 1B)
- HK1 (hexokinase 1)
- WNK1 (WNK lysine deficient protein kinase 1)
- TRIM2 (tripartite motif containing 2)
- ELP1 (elongator acetyltransferase complex subunit 1)
- PRX (periaxin)
- MPV17 (mitochondrial inner membrane protein MPV17)
- FGD4 (FYVE, RhoGEF and PH domain containing 4)
- LMNA (lamin A/C)
- SBF2 (SET binding factor 2)
- APTX (aprataxin)
- SACS (sacsin molecular chaperone)
- DHH (desert hedgehog signaling molecule)
- GAN (gigaxonin)
- HSPB8 (heat shock protein family B (small) member 8)
- NTRK1 (neurotrophic receptor tyrosine kinase 1)
- MPZ (myelin protein zero)
- GDAP1 (ganglioside induced differentiation associated protein 1)
- RAB7A (RAB7A, member RAS oncogene family)
- DNMT1 (DNA methyltransferase 1)
- SH3TC2 (SH3 domain and tetratricopeptide repeats 2)
- NEFL (neurofilament light chain)
- GJB1 (gap junction protein beta 1)
- PLEKHG5 (pleckstrin homology and RhoGEF domain containing G5)
- SPG11 (SPG11 vesicle trafficking associated, spatacsin)
- MFN2 (mitofusin 2)
- TFG (trafficking from ER to golgi regulator)
- EGR2 (early growth response 2)
- SPTLC1 (serine palmitoyltransferase long chain base subunit 1)
- PMP22 (peripheral myelin protein 22)

Gene set: decreased number of peripheral myelinated nerve fibers
A loss of myelinated nerve fibers in the peripheral nervous system (in general, this finding can be observed on nerve biopsy). (Human Phenotype Ontology, HP_0003380)
Link: http://compbio.charite.de/hpoweb/showterm?id=HP:0003380
